Organism: Homo sapiens
Source: Harmonizome dataset DisGeNET Gene-Disease Associations
Set type: disease
Association: gene-disease associations curated from genetic association studies
Measurement: genetic association by data aggregation from genome-wide association and other genetic association studies

Genes (13):
- PRPH (peripherin)
- ERLIN2 (ER lipid raft associated 2)
- B4GALNT1 (beta-1,4-N-acetyl-galactosaminyltransferase 1)
- NEFH (neurofilament heavy chain)
- ZFYVE26 (zinc finger FYVE-type containing 26)
- LMNB1 (lamin B1)
- TGM6 (transglutaminase 6)
- NONO (non-POU domain containing octamer binding)
- RARS1 (arginyl-tRNA synthetase 1)
- NOTCH3 (notch receptor 3)
- CYP27A1 (cytochrome P450 family 27 subfamily A member 1)
- DCTN1 (dynactin subunit 1)
- SOD1 (superoxide dismutase 1)

Set: Pseudobulbar Palsy
Link: https://www.disgenet.org/browser/0/1/0/C0033790
